# hereditary spastic paraplegia

Organism: Mus musculus
Source: Alliance of Genome Resources disease annotations
Evidence codes: IEA electronic annotation; TAS traceable author statement

A paraplegia that is characterized by progressive stiffness and contraction (spasticity) in the lower limbs.

Associated genes (61):
- Kif5c (kinesin family member 5C): implicated via orthology, IEA based on Khc (Dme)
- Afg3l2 (AFG3-like AAA ATPase 2): implicated via orthology, IEA based on AFG3 (Sce), YTA12 (Sce)
- Snapc4 (small nuclear RNA activating complex, polypeptide 4): implicated via orthology, IEA based on SNAPC4 (Hsa)
- Capn2 (calpain 2): implicated via orthology, IEA based on clp-1 (Cel)
- Reep5 (receptor accessory protein 5): implicated via orthology, IEA based on ReepB (Dme)
- Nipa2 (non imprinted in Prader-Willi/Angelman syndrome 2 homolog (human)): implicated via orthology, IEA based on nipa-1 (Cel)
- Pnpla6 (patatin-like phospholipase domain containing 6): implicated via orthology, IEA based on sws (Dme)
- Tomm70a (translocase of outer mitochondrial membrane 70A): implicated via orthology, IEA based on tomm70 (Dre)
- Rtn3 (reticulon 3): implicated via orthology, IEA based on Rtnl1 (Dme)
- Aldh18a1 (aldehyde dehydrogenase 18 family, member A1): implicated via orthology, IEA based on ALDH18A1 (Hsa)
- Arl6ip1 (ADP-ribosylation factor-like 6 interacting protein 1): implicated via orthology, IEA based on Arl6IP1 (Dme)
- Atl2 (atlastin GTPase 2): implicated via orthology, IEA based on atl (Dme)
- Spast (spastin): implicated via orthology, IEA based on SPAST (Hsa), spas (Dme), spas-1 (Cel), spast (Dre)
- Atl3 (atlastin GTPase 3): implicated via orthology, IEA based on atl (Dme)
- Kif1a (kinesin family member 1A): implicated via orthology, IEA based on KIF1A (Hsa), unc-104 (Dme)
- Capn9 (calpain 9): implicated via orthology, IEA based on clp-1 (Cel)
- Borcs7 (BLOC-1 related complex subunit 7): implicated, TAS (Borcs7<Q87X>) PMID:30067980
- Amfr (autocrine motility factor receptor): implicated via orthology, IEA based on amfra (Dre)
- L2hgdh (L-2-hydroxyglutarate dehydrogenase): implicated via orthology, IEA based on L2HGDH (Hsa)
- Capn8 (calpain 8): implicated via orthology, IEA based on clp-1 (Cel)
- Sec23ip (Sec23 interacting protein): implicated via orthology, IEA based on PAPLA1 (Dme)
- Sod1 (superoxide dismutase 1, soluble): implicated via orthology, IEA based on SOD1 (Hsa)
- Atp13a3 (ATPase type 13A3): implicated via orthology, IEA based on YPK9 (Sce)
- Rnf170 (ring finger protein 170): implicated via orthology, IEA based on rnf170 (Dre)
- Mx2 (MX dynamin-like GTPase 2): implicated via orthology, IEA based on VPS1 (Sce)
- Reep2 (receptor accessory protein 2): implicated via orthology, IEA based on ReepA (Dme)
- Pnpla7 (patatin-like phospholipase domain containing 7): implicated via orthology, IEA based on sws (Dme)
- Nipal1 (NIPA-like domain containing 1): implicated via orthology, IEA based on nipa-1 (Cel)
- Hspd1 (heat shock protein 1 (chaperonin)): implicated via orthology, IEA based on HSPD1 (Hsa)
- Nipa1 (non imprinted in Prader-Willi/Angelman syndrome 1 homolog (human)): implicated via orthology, IEA based on nipa-1 (Cel)
- Als2 (alsin Rho guanine nucleotide exchange factor): implicated via orthology, IEA based on ALS2 (Hsa)
- Reep6 (receptor accessory protein 6): implicated via orthology, IEA based on ReepB (Dme)
- Ddhd2 (DDHD domain containing 2): implicated via orthology, IEA based on PAPLA1 (Dme)
- Capn1 (calpain 1): implicated via orthology, IEA based on clp-1 (Cel)
- Bscl2 (BSCL2 lipid droplet biogenesis associated, seipin): implicated via orthology, IEA based on BSCL2 (Hsa)
- Capn13 (calpain 13): implicated via orthology, IEA based on clp-1 (Cel)
- Rtn4 (reticulon 4): implicated via orthology, IEA based on Rtnl1 (Dme)
- Atp13a4 (ATPase type 13A4): implicated via orthology, IEA based on YPK9 (Sce)
- Kif1b (kinesin family member 1B): implicated via orthology, IEA based on unc-104 (Dme)
- Atp13a2 (ATPase type 13A2): implicated via orthology, IEA based on YPK9 (Sce)
- Capn12 (calpain 12): implicated via orthology, IEA based on clp-1 (Cel)
- Reep4 (receptor accessory protein 4): implicated via orthology, IEA based on ReepA (Dme)
- Atl1 (atlastin GTPase 1): implicated via orthology, IEA based on atl (Dme)
- Capn3 (calpain 3): implicated via orthology, IEA based on clp-1 (Cel)
- Kif1c (kinesin family member 1C): implicated via orthology, IEA based on unc-104 (Dme)
- Fars2 (phenylalanine-tRNA synthetase 2, mitochondrial): implicated via orthology, IEA based on FARS2 (Hsa), PheRS-m (Dme)
- Kif5a (kinesin family member 5A): implicated via orthology, IEA based on Khc (Dme)
- Atp13a5 (ATPase type 13A5): implicated via orthology, IEA based on YPK9 (Sce)
- Kif5b (kinesin family member 5B): implicated via orthology, IEA based on Khc (Dme)
- Erlin2 (ER lipid raft associated 2): implicated via orthology, IEA based on erl-1 (Cel)
- Reep3 (receptor accessory protein 3): implicated via orthology, IEA based on ReepA (Dme)
- Psmc4 (proteasome (prosome, macropain) 26S subunit, ATPase, 4): implicated via orthology, IEA based on RPT3 (Sce)
- Spg21 (SPG21, maspardin): implicated via orthology, IEA based on SPG21 (Hsa)
- Rtn1 (reticulon 1): implicated via orthology, IEA based on Rtnl1 (Dme)
- Capn11 (calpain 11): implicated via orthology, IEA based on clp-1 (Cel)
- Ficd (FIC domain containing): implicated via orthology, IEA based on Fic (Dme)
- Ap5z1 (adaptor-related protein complex 5, zeta 1 subunit): implicated via orthology, IEA based on AP5Z1 (Hsa)
- Nipal4 (NIPA-like domain containing 4): implicated via orthology, IEA based on nipa-1 (Cel)
- Reep1 (receptor accessory protein 1): implicated via orthology, IEA based on ReepA (Dme)
- Afg3l1 (AFG3-like AAA ATPase 1): implicated via orthology, IEA based on AFG3 (Sce), YTA12 (Sce)
- Erlin1 (ER lipid raft associated 1): implicated via orthology, IEA based on erl-1 (Cel)

Further genes annotated to more specific terms (61):
Hpdl, Sptssa, Nfasc, Slc33a1, Pi4ka, Gba2, Cpt1c, Vamp1, Ampd2, Ubap1, Kif20a, Vps37a, Opa3, Dstyk, Gm6993, Kpna3, Atp5mc1, Plp1, Ap4s1, Atp5mc2, B4galnt1, Chl1, Trpm7, Washc5, Gjc2,
Spg7, Pcyt2, Ddhd1, Spart, Spg11, Cyp2u1, Entpd1, Mars2, Fa2h, Tfg, Sptan1, Atp5mc3, Nrcam, Mars1, Ap4e1, Tmem63c, L1cam, Tecpr2, Selenoi, Slc1a4, Rtn2, Mtrfr, Ap4m1, 1600014C10Rik, Uchl1,
Nfu1, Tbcb, Trpm1, Abhd16a, Cyp7b1, Mag, Iba57, Trpm3, Nt5c2, Zfyve26, Ap4b1

Identifier: DOID:2476
Synonyms: Charcot Marie Tooth Disease with Pyramidal Features, Autosomal Dominant; CMT with Pyramidal Features; familial spastic paraplegia; French settlement disease; Hereditary Motor and Sensory Neuropathy 5; hereditary motor and sensory neuropathy type V
Parent terms: is a motor peripheral neuropathy; is a paraplegia
Child terms with annotated genes: spastic ataxia 1 (1); Troyer syndrome (1); spastic ataxia 2 (1); spastic ataxia 3 (1); MAST syndrome (1); MASA syndrome (7); early-onset dystonia and/or spastic paraplegia (3); hereditary spastic paraplegia 70 (1); hereditary spastic paraplegia 79A (1); hereditary spastic paraplegia 87 (1); hereditary spastic paraplegia 88 (1); hereditary spastic paraplegia 89 (1); hereditary spastic paraplegia 90A (2); hereditary spastic paraplegia 90B (2); spastic tetraplegia, thin corpus callosum, and progressive microcephaly (1); hereditary spastic paraplegia 72B (1); hereditary spastic paraplegia 91 (1); hereditary spastic paraplegia 92 (1); hereditary spastic paraplegia 93 (1); neurodevelopmental disorder with behavioral abnormalities and childhood-onset spastic paraplegia (1); 3-methylglutaconic aciduria type 3 (1); hereditary spastic paraplegia 10 (2); hereditary spastic paraplegia 11 (1); hereditary spastic paraplegia 12 (4); hereditary spastic paraplegia 13 (1); hereditary spastic paraplegia 15 (1); hereditary spastic paraplegia 17 (1); hereditary spastic paraplegia 18 (1); hereditary spastic paraplegia 2 (1); hereditary spastic paraplegia 23 (1); hereditary spastic paraplegia 26 (1); hereditary spastic paraplegia 28 (3); hereditary spastic paraplegia 30 (1); hereditary spastic paraplegia 31 (6); hereditary spastic paraplegia 35 (1); hereditary spastic paraplegia 39 (1); hereditary spastic paraplegia 3A (3); hereditary spastic paraplegia 4 (1); hereditary spastic paraplegia 42 (1); hereditary spastic paraplegia 43 (1); hereditary spastic paraplegia 44 (1); hereditary spastic paraplegia 45 (1); hereditary spastic paraplegia 46 (1); hereditary spastic paraplegia 47 (1); hereditary spastic paraplegia 48 (1); hereditary sensory and autonomic neuropathy type 9 (1); hereditary spastic paraplegia 50 (1); hereditary spastic paraplegia 51 (1); hereditary spastic paraplegia 52 (1); hereditary spastic paraplegia 53 (1); hereditary spastic paraplegia 54 (3); hereditary spastic paraplegia 55 (1); hereditary spastic paraplegia 56 (1); hereditary spastic paraplegia 57 (1); hereditary spastic paraplegia 5A (1); hereditary spastic paraplegia 6 (1); hereditary spastic paraplegia 61 (1); hereditary spastic paraplegia 62 (1); hereditary spastic paraplegia 63 (1); hereditary spastic paraplegia 64 (1)
